Organism: Macaca mulatta
Source: Gene Ontology annotations
Aspect: biological process
Evidence codes: IEA electronic annotation

Genes annotated directly (3):
- CGAS (cyclic GMP-AMP synthase): involved in, IEA
- STING1 (stimulator of interferon response cGAMP interactor 1): involved in, IEA
- DDX41 (DEAD-box helicase 41): involved in, IEA

GO term: cGAS/STING signaling pathway
The series of molecular signals initiated by the binding of a double-stranded DNA or RNA from another organism to cytosolic cyclic GMP-AMP (cGAMP) synthase (cGAS) that activates innate immune responses through production of the second messenger cGAMP, which activates the adaptor STING.
Identifier: GO:0140896
Parent terms: is a cytoplasmic pattern recognition receptor signaling pathway
